ACTR1B
Homo sapiens, miEAA, NPInter mature

microRNAs (30):
- hsa-miR-371a-3p
- hsa-miR-4262
- hsa-miR-500b-5p
- hsa-miR-520a-3p
- hsa-miR-346
- hsa-miR-1294
- hsa-miR-1260a
- hsa-miR-1260b
- hsa-miR-520f-3p
- hsa-miR-1262
- hsa-miR-6835-3p
- hsa-miR-296-3p
- hsa-miR-670-5p
- hsa-miR-493-5p
- hsa-miR-6893-3p
- hsa-miR-3158-3p
- hsa-miR-520b-3p
- hsa-miR-345-5p
- hsa-miR-520e-3p
- hsa-miR-302d-3p
- hsa-miR-302b-3p
- hsa-miR-181b-3p
- hsa-miR-1272
- hsa-miR-362-5p
- hsa-miR-100-5p
- hsa-miR-1306-3p
- hsa-miR-520d-3p
- hsa-miR-302c-3p
- hsa-miR-520c-3p
- hsa-miR-186-3p
